Organism: Drosophila melanogaster
Source: FlyBase phenotype annotations (phenotypic class, or the anatomical structure affected)

Genes whose perturbation gives this phenotype (1):
- bsh (brain-specific homeobox): bsh<2> (ectopic, somatic clone) PMID:23454478; bsh<1> (ectopic, somatic clone) PMID:23454478

Further genes annotated to more specific terms (6):
- babo (baboon)
- hth (homothorax)
- PlexA (Plexin A)
- Sema1a (Semaphorin 1a)
- Smox (Smad on X)
- vvl (ventral veins lacking)

Phenotype: transmedullary neuron
An intrinsic columnar neuron of the optic lobe whose cell body lies in the distal cortex of the medulla and that projects through the medulla and optic chiasm into the lobula. All neurons arborize in the lobula and most, but not all, in the medulla (Fischbach and Dittrich, 1989).
Identifier: FBbt:00003788
Synonyms: Tm; Tm neuron
Parent terms: is a optic lobe intrinsic columnar neuron
Child terms with annotated genes: transmedullary neuron Tm5 (2); transmedullary neuron Tm27 (1); narrow field transmedullary neuron (5)
